Organism: Homo sapiens
Source: Harmonizome dataset Pathway Commons Protein-Protein Interactions
Set type: interacting protein
Association: protein-protein associations from low-throughput or high-throughput protein-protein interaction data
Measurement: association by data aggregation

Genes (29):
BRD4, CALM1, CBX3, CNOT4, E2F6, EHMT2, H3C15, H3C2, HDAC1, HDAC2, HNF4A, L3MBTL1, MAX, MGA, MYC, NCOR1, NRF1, PCNA, REST, RING1, RNF2, SMAD3, SPTBN2, SUMO2, TAF1,
TFDP1, THTPA, UBC, USP5

Set: KDM5C
lysine (K)-specific demethylase 5C. This gene is a member of the SMCY homolog family and encodes a protein with one ARID domain, one JmjC domain, one JmjN domain and two PHD-type zinc fingers. The DNA-binding motifs suggest this protein is involved in the regulation of transcription and chromatin remodeling. Mutations in this gene have been associated with X-linked mental retardation. Alternative splicing results in multiple transcript variants. [provided by RefSeq, Apr 2009] (NCBI Entrez Gene Database, 8242)
Link: http://www.ncbi.nlm.nih.gov/gene/8242
